# transcription factor TFIIH core complex

Organism: Candida tropicalis MYA-3404
Source: Gene Ontology annotations
Aspect: cellular component
Evidence codes: IEA electronic annotation

The 7 subunit core of TFIIH that is a part of either the general transcription factor holo-TFIIH or the nucleotide-excision repair factor 3 complex. In S. cerevisiae/humans the complex is composed of: Ssl2/XPB, Tfb1/p62, Tfb2/p52, Ssl1/p44, Tfb4/p34, Tfb5/p8 and Rad3/XPD.

Genes annotated directly (1):
- CTRG_02929 (TFIIH/NER complex subunit): part of, IEA

Identifier: GO:0000439
Synonyms: core TFIIH complex; SSL2-core TFIIH complex
Parent terms: is a RNA polymerase II transcription regulator complex
